Organism: Macaca mulatta
Source: Gene Ontology annotations
Aspect: biological process
Evidence codes: IEA electronic annotation

Genes annotated directly: involved in, IEA (7):
ANGPT1, GLCE, NDST3, NDST1, NDST4, NDST2, SLC10A7

GO term: heparin proteoglycan biosynthetic process
The chemical reactions and pathways resulting in the formation of heparin proteoglycans, which consist of a core protein linked to a heparin glycosaminoglycan. The heparin chain is composed of the repeating disaccharide unit beta-(1,4)-N-acetyl-D-glucosamine-alpha-(1,4)-hexuronic acid, the former being either sulfated or deacetylated on its amino group as well as sulfated on one of its hydroxyl groups, and the latter being a mixture of sulfated and nonsulfated D-glucuronic and L-iduronic acids. Heparin is similar to heparan sulfate but it contains more N-sulfate and O-sulfate groups. Heparin chains are covalently linked to serine/threonine residues (O-linked) of the core protein via a tetrasaccharide linker sequence (xylose-galactose-galactose-glucuronate).
Identifier: GO:0030210
Synonyms: heparin anabolism; heparin biosynthesis; heparin formation; heparin synthesis
Parent terms: is a heparin proteoglycan metabolic process; is a protein O-linked glycosylation via xylose
